Organism: Mus musculus
Source: Mouse Genome Informatics, Mammalian Phenotype annotations of single-gene genotypes

Genes whose perturbation gives this phenotype (10):
- B3gnt7 (UDP-GlcNAc:betaGal beta-1,3-N-acetylglucosaminyltransferase 7): B3gnt7<tm1Akam>/B3gnt7<tm1Akam> PMID:29625490
- Chst5 (carbohydrate sulfotransferase 5): Chst5<tm1Knsh>/Chst5<tm1Knsh> PMID:16938851
- Col5a2 (collagen, type V, alpha 2): Col5a2<tm1Rmz>/Col5a2<tm1Rmz> PMID:7704020
- Col8a1 (collagen, type VIII, alpha 1): Col8a1<tm1Bjro>/Col8a1<tm1Bjro> PMID:16051690
- Col8a2 (collagen, type VIII, alpha 2): Col8a2<Aca23>/Col8a2<+> PMID:19578028; Col8a2<Aca23>/Col8a2<Aca23> PMID:19578028
- Dpt (dermatopontin): Dpt<tm1Hsh>/Dpt<tm1Hsh> PMID:16877395
- Lgr4 (leucine-rich repeat-containing G protein-coupled receptor 4): Lgr4<Gt(LST020)Byg>/Lgr4<Gt(LST020)Byg> PMID:18424556
- Lum (lumican): Lum<tm1Chak>/Lum<tm1Chak> PMID:11006226
- Tgfb2 (transforming growth factor, beta 2): Tgfb2<tm1Doe>/Tgfb2<tm1Doe> PMID:11784073
- Zfp469 (zinc finger protein 469): Zfp469<em1Chms>/Zfp469<em1Chms> PMID:34368841

Phenotype: decreased cornea stroma thickness
reduced width of the lamellated connective tissue layer of the cornea
Identifier: MP:0003092
Synonyms: decreased corneal stroma thickness; reduced corneal stroma thickness
Parent terms: is a abnormal cornea stroma morphology; is a decreased cornea thickness
